Organism: Homo sapiens
Source: Enrichr library CM4AI U2OS Protein Localization Assemblies
Set type: subunits of a protein complex or assembly
Resource: https://cm4ai.org/

Genes (90):
ARMC5, CCDC138, CCNC, CDK19, CDK8, CENPO, CENPQ, CNST, CSRNP1, CTDP1, DHRS12, DIDO1, DNAAF10, ELAVL4, GPN1, GPN3, GTF3C5, ILK, ITGB3BP, KCTD15, MBD4, MBTD1, MED12, MED13, MED14,
MED15, MED17, MED18, MED19, MED21, MED22, MED23, MED25, MED26, MED27, MED28, MED29, MED30, MED31, MED4, MED6, MED7, MED9, MICAL3, PCF11, PDZK1, PFDN2, PHF3, PMF1-BGLAP, POLR1D,
POLR2A, POLR2B, POLR2C, POLR2D, POLR2E, POLR2G, POLR2H, POLR2I, POLR2L, POLR2M, POLR3A, POLR3C, POLR3D, POLR3E, POLR3F, POLR3G, POLR3H, POLR3K, PPP1R2, PRKAG2, PSTPIP2, RECQL5, RELB, RPAP1, RPAP2,
RPRD2, RSU1, RUVBL1, RUVBL2, SHOC2, SKAP1, SPIDR, SUPT6H, SWSAP1, TNRC6C, URI1, UXT, VAMP8, ZFYVE16, ZNHIT1

Gene list: RNA POLYMERASE AND MEDIATOR SUPER ASSEMBLY
